RAC1 GTPase cycle
Homo sapiens, Harmonizome dataset Reactome Pathways 2024

Link: https://reactome.org/PathwayBrowser/#/R-HSA-9013149
Set type: pathway
Association: protein-pathway associations from curated pathways
Measurement: association by literature curation

Genes (184):
ABI1, ABI2, ABL2, ABR, ALS2, AMIGO2, ARAP1, ARAP2, ARAP3, ARHGAP1, ARHGAP10, ARHGAP12, ARHGAP15, ARHGAP17, ARHGAP20, ARHGAP21, ARHGAP22, ARHGAP23, ARHGAP24, ARHGAP25, ARHGAP26, ARHGAP27, ARHGAP29, ARHGAP30, ARHGAP31,
ARHGAP32, ARHGAP33, ARHGAP35, ARHGAP39, ARHGAP4, ARHGAP42, ARHGAP44, ARHGAP45, ARHGAP5, ARHGAP9, ARHGDIA, ARHGDIB, ARHGEF10, ARHGEF11, ARHGEF15, ARHGEF18, ARHGEF19, ARHGEF25, ARHGEF39, ARHGEF4, ARHGEF5, ARHGEF6, ARHGEF7, BAIAP2, BAIAP2L1,
BCR, BRK1, CAV1, CDC42, CDC42BPA, CDC42EP1, CDC42EP4, CHN1, CHN2, CIT, CYBA, CYBB, CYFIP1, CYFIP2, DEF6, DEPDC1B, DIAPH3, DLC1, DOCK1, DOCK10, DOCK11, DOCK2, DOCK3, DOCK4, DOCK5,
DOCK6, DOCK7, DOCK8, DOCK9, ECT2, EMD, EPHA2, ERBIN, ESYT1, FAM13A, FAM13B, FARP1, FARP2, FERMT2, FGD5, FMNL1, GARRE1, GIT1, GIT2, GMIP, GNA13, IQGAP1, IQGAP2, IQGAP3, ITGB1,
JAG1, KALRN, KTN1, LAMTOR1, LBR, LEMD3, MCAM, MCF2, MCF2L, MPP7, MYO9B, NCF1, NCF2, NCF4, NCKAP1, NCKAP1L, NGEF, NHS, NISCH, NOX1, NOX3, NOXA1, NOXO1, OPHN1, PAK1,
PAK2, PAK3, PAK4, PAK5, PAK6, PARD6A, PIK3CA, PIK3R1, PIK3R2, PIK3R3, PKN1, PKN2, PLD1, PLD2, PLEKHG1, PLEKHG2, PLEKHG3, PLEKHG4, PLEKHG6, PREX1, PREX2, RAB7A, RAC1, RACGAP1, RALBP1,
RASGRF2, SH3BP1, SLC1A5, SNAP23, SOS1, SOS2, SPATA13, SRGAP1, SRGAP2, SRGAP3, SWAP70, SYDE2, TAGAP, TAOK3, TFRC, TIAM1, TIAM2, TMPO, TRIO, VAMP3, VANGL1, VAV1, VAV2, VAV3, VRK2,
WAS, WASF1, WASF2, WASF3, WASL, WIPF1, WIPF2, WIPF3, YKT6
